Organism: Homo sapiens
Source: Harmonizome dataset GO Biological Process Annotations 2023
Set type: biological process
Association: gene-biological process associations from curated gene annotations
Measurement: association by literature curation

Genes (13):
CSNK2A1, CSNK2A2, NCAPD2, NCAPD3, NCAPG, NCAPG2, NCAPH, NCAPH2, NUMA1, PLSCR1, SMC2, SMC4, TPR

Set: regulation of chromosome separation
Link: http://amigo.geneontology.org/amigo/term/GO_1905818
